# regulation of secretion

Organism: Mus musculus
Source: Gene Ontology annotations
Aspect: biological process
Further genes annotated only to more specific terms: 802
Evidence codes: IBA biological aspect of ancestor; IEA electronic annotation; IMP mutant phenotype; ISO sequence orthology

Any process that modulates the frequency, rate or extent of the controlled release of a substance from a cell or a tissue.

Genes annotated directly (4):
- Tmem184a (transmembrane protein 184a): acts upstream of or within, IMP PMID:18321981
- Pofut2 (protein O-fucosyltransferase 2): involved in, IEA; ISO
- Tnf (tumor necrosis factor): involved in, IEA
- Myo6 (myosin VI): involved in, IEA; ISO

Genes annotated directly: involved in, IBA (4):
Ica1, Ica1l, Ptprn, Ptprn2

Identifier: GO:0051046
Parent terms: is a regulation of transport
Regulates: regulates secretion
Child terms with annotated genes: regulation of peptide secretion (280); regulation of gamma-aminobutyric acid secretion (13); regulation of icosanoid secretion (27); regulation of excretion (10); regulation of saliva secretion (8); positive regulation of secretion (449); negative regulation of secretion (230); regulation of gastric acid secretion (7); regulation of mucus secretion (17); regulation of pancreatic juice secretion (8); regulation of bile acid secretion (7); regulation of lactation (24); regulation of secretion by cell (731)
